NONHSAG007203
Homo sapiens, miEAA, NPInter mature

microRNAs (4):
hsa-miR-1298-5p hsa-miR-200a-5p hsa-miR-141-3p hsa-miR-495-3p
